GO term: trans-Golgi network
Species: Rattus norvegicus
Database: Gene Ontology annotations
Description: The network of interconnected tubular and cisternal structures located within the Golgi apparatus on the side distal to the endoplasmic reticulum, from which secretory vesicles emerge. The trans-Golgi network is important in the later stages of protein secretion where it is thought to play a key role in the sorting and targeting of secreted proteins to the correct destination.
Identifier: GO:0005802
Synonyms: TGN; trans Golgi network
Parent terms: is a Golgi apparatus subcompartment
Child terms with annotated genes: trans-Golgi network membrane (58)
Aspect: cellular component
Evidence codes: IBA biological aspect of ancestor; IDA direct assay; IEA electronic annotation; ISO sequence orthology; ISS sequence or structural similarity

Genes annotated directly (60):
- Adam10 (ADAM metallopeptidase domain 10): located in, IDA PMID:10423016
- Ap1m1 (adaptor related protein complex 1 subunit mu 1): is active in, IBA | located in, IEA
- Ap4m1 (adaptor related protein complex 4 subunit mu 1): is active in, IBA | located in, ISS; IEA; ISO | part of, ISS
- Aqp2 (aquaporin 2): located in, IDA PMID:15905145
- Arap1 (ArfGAP with RhoGAP domain, ankyrin repeat and PH domain 1): is active in, IBA | located in, IDA PMID:14559250
- Arf1 (ARF GTPase 1): located in, IDA PMID:14684384
- Arfgef1 (ARF guanine nucleotide exchange factor 1): is active in, IBA | located in, IDA PMID:11809827; IEA
- Arfgef2 (ARF guanine nucleotide exchange factor 2): is active in, IBA | located in, IDA PMID:11809827; IDA PMID:15198677; IEA
- Arl1 (ARF like GTPase 1): located in, IDA PMID:11792819; ISO
- Atg9a (autophagy related 9A): located in, ISO | part of, ISS
- Atp7a (ATPase copper transporting alpha): is active in, IBA | located in, IDA PMID:12488345; IDA PMID:16185750; IDA PMID:20671235; ISO
- Atp7b (ATPase copper transporting beta): is active in, IBA | located in, IDA PMID:15994426; IEA; ISO
- Bace1 (beta-secretase 1): is active in, IBA | located in, ISS; IEA; ISO
- Becn1 (beclin 1): located in, IDA PMID:11306555; IEA; ISO
- Bet1l (Bet1 golgi vesicular membrane trafficking protein-like): located in, IDA PMID:14742712
- Bsn (bassoon (presynaptic cytomatrix protein)): located in, IDA PMID:16373352; IEA
- Ccdc91 (coiled-coil domain containing 91): is active in, IBA | located in, ISS; ISO
- Clvs1 (clavesin 1): is active in, IBA | located in, IDA PMID:19651769; IEA
- Clvs2 (clavesin 2): is active in, IBA | located in, IDA PMID:19651769; IEA
- Cpd (carboxypeptidase D): located in, IDA PMID:11181555
- Crhr1 (corticotropin releasing hormone receptor 1): located in, IDA PMID:12911751
- Cttn (cortactin): located in, IDA PMID:15821732
- Dnm2 (dynamin 2): located in, IDA PMID:12802072
- Elapor1 (endosome-lysosome associated apoptosis and autophagy regulator 1): colocalizes with, IBA; IEA | located in, ISO
- Furin (furin (paired basic amino acid cleaving enzyme)): is active in, IBA; ISO | located in, ISO
- Fut9 (fucosyltransferase 9): is active in, ISO | located in, ISS; ISO
- Gcc2 (GRIP and coiled-coil domain containing 2): is active in, IBA | located in, ISS; ISO
- Gga1 (golgi associated, gamma adaptin ear containing, ARF binding protein 1): is active in, IBA | located in, IEA
- Golga1 (golgin A1): located in, IEA; ISO | part of, IEA
- Golph3 (golgi phosphoprotein 3): is active in, IBA | located in, IDA PMID:16236792; ISO
- Golph3l (golgi phosphoprotein 3-like): is active in, IBA | located in, ISS
- Igf2r (insulin-like growth factor 2 receptor): is active in, IBA | located in, IDA PMID:15033478; IEA; ISO
- Klhl20 (kelch-like family member 20): is active in, IBA | located in, ISS; ISO
- Lap3 (leucine aminopeptidase 3): located in, IDA PMID:19474315
- Ntsr2 (neurotensin receptor 2): located in, IDA PMID:16564027
- Nucb1 (nucleobindin 1): located in, IDA PMID:19497050
- Pam (peptidylglycine alpha-amidating monooxygenase): located in, IDA PMID:20573687
- Parp12 (poly (ADP-ribose) polymerase family, member 12): is active in, IEA; ISO
- Pclo (piccolo (presynaptic cytomatrix protein)): located in, IDA PMID:16373352; IEA
- Pcsk1 (proprotein convertase subtilisin/kexin type 1): located in, IDA PMID:10906712
- Pcsk5 (proprotein convertase subtilisin/kexin type 5): is active in, IBA | located in, IDA PMID:11882580
- Phaf1 (phagophore assembly factor 1): is active in, IBA | located in, IDA PMID:14529721
- Plekha8 (pleckstrin homology domain containing A8): is active in, IEA; ISO | located in, ISS; IEA; ISO
- Prepl (prolyl endopeptidase-like): colocalizes with, ISS | located in, ISO
- Rab10 (RAB10, member RAS oncogene family): located in, IDA PMID:7688123; ISO
- Rab29 (RAB29, member RAS oncogene family): is active in, IBA | located in, IEA; ISS; ISO
- Rab31 (RAB31, member RAS oncogene family): located in, IDA PMID:11746448
- Rab38 (RAB38, member RAS oncogene family): is active in, IBA | located in, IEA
- Scoc (short coiled-coil protein): colocalizes with, IBA | located in, ISO
- Slc35b2 (solute carrier family 35 member B2): is active in, IEA; ISO
- Slc35b3 (solute carrier family 35 member B3): is active in, ISO
- Tgfb2 (transforming growth factor, beta 2): located in, IDA PMID:12595240
- Tgoln2 (trans-golgi network protein 2): is active in, IBA | located in, IDA PMID:21471008; ISO
- Tmem230 (transmembrane protein 230): located in, ISS
- Tpst1 (tyrosylprotein sulfotransferase 1): is active in, ISO
- Tpst2 (tyrosylprotein sulfotransferase 2): is active in, ISO
- Vamp5 (vesicle-associated membrane protein 5): located in, IDA PMID:12682051
- Vps51 (VPS51 subunit of GARP complex): located in, IDA PMID:25799061
- Vps54 (VPS54 subunit of GARP complex): located in, IDA PMID:25799061; ISS; ISO
- Yipf6 (Yip1 domain family, member 6): is active in, IBA | located in, ISS; IEA; ISO

Genes annotated directly: located in, IEA; ISO (39):
Ap1g1, B4galt5, Cdh1, Clip3, Cln3, Cltb, Cnst, Fer1l6, Gba1, Gbf1, Gga2, Gh1, Golt1a, Gsap, Inpp5k, Kiaa0319l, Lrba, Lrrk2, Mme, Nbea, Osbp, Osbpl10, Osbpl11, Osbpl9, Postn,
Rab21, Rbfox1, Relch, Slc2a4, Snx32, Snx9, Sorl1, Stx16, Stx6, Tas2r118, Tgfbi, Vamp4, Wdr11, Wipi1

Genes annotated directly: is active in, IBA (27):
- Ap1b1 (adaptor related protein complex 1 subunit beta 1)
- Ap1m2 (adaptor related protein complex 1 subunit mu 2)
- Ap2b1 (adaptor related protein complex 2 subunit beta 1)
- Ap3m1 (adaptor related protein complex 3 subunit mu 1)
- Ap3m2 (adaptor related protein complex 3 subunit mu 2)
- Arl5a (ARF like GTPase 5A)
- Arl5b (ARF like GTPase 5B)
- Arl5c (ARF like GTPase 5C)
- Atp8b1 (ATPase phospholipid transporting 8B1)
- Atp8b2 (ATPase phospholipid transporting 8B2)
- Atp8b3 (ATPase phospholipid transporting 8B3)
- Atp8b4 (ATPase phospholipid transporting 8B4 (putative))
- Atp8b5 (ATPase, class I, type 8B, member 5)
- Bace2 (beta-secretase 2)
- Chst6 (carbohydrate sulfotransferase 6)
- Dop1a (DOP1 leucine zipper like protein A)
- M6pr (mannose-6-phosphate receptor, cation dependent)
- Pcsk4 (proprotein convertase subtilisin/kexin type 4)
- Pcsk7 (proprotein convertase subtilisin/kexin type 7)
- Pi4k2a (phosphatidylinositol 4-kinase type 2 alpha)
- Pi4k2b (phosphatidylinositol 4-kinase type 2 beta)
- Sys1 (Sys1 golgi trafficking protein)
- Trappc6b (trafficking protein particle complex subunit 6B)
- Trappc9 (trafficking protein particle complex subunit 9)
- Yipf4 (Yip1 domain family, member 4)
- Yipf5 (Yip1 domain family, member 5)
- Yipf7 (Yip1 domain family, member 7)

Genes annotated directly: located in, IEA (11):
- Ttpal (alpha tocopherol transfer protein like)
- Ap4e1 (adaptor related protein complex 4 subunit epsilon 1)
- Plekha3 (pleckstrin homology domain containing A3)
- Ap3b2 (adaptor related protein complex 3 subunit beta 2)
- Ap3s2 (adaptor related protein complex 3 subunit sigma 2)
- Plekhj1 (pleckstrin homology domain containing J1)
- Ap3b1 (adaptor related protein complex 3 subunit beta 1)
- ENSRNOG00000062839
- Rab14 (RAB14, member RAS oncogene family)
- Ap3s1 (adaptor related protein complex 3 subunit sigma 1)
- Rab32 (RAB32, member RAS oncogene family)

Genes annotated directly: located in, ISO (39):
Slc11a2 Fut7 Cby1 Wls Rgs20 Pcsk1n Atp9a Stx4 Bicd1 Vamp2 Flna Chid1 Lamp2 Slc9a7 Ocrl Rab6a Smpd4 Rac1 Atxn2 Pik3c2a Rab30 Nmnat2 Snap25 Vamp7 Hook2
Fam91a1 Rab7b Plod3 Stx8 Gcnt1 Syt17 Arfrp1 Cimap3 Ms4a7 Ca4 Ms4a6a Myo18a Gpr108 Dnaaf6

Genes annotated directly: located in, ISS; ISO (16):
Atp2c1, Azin2, Clasp2, Coro7, Dpy30, Fut4, Gper1, Grn, Optn, Otof, Plpp3, Rab13, Slc39a9, Syt11, Tmem45b, Yipf1

Genes annotated directly: located in, ISS; IEA; ISO (7):
Chac1 Eipr1 Gorab Prkd1 Rab11a Scamp1 Yipf2

Genes annotated directly: is active in, IBA | located in, IEA; ISO (12):
AABR07057423.1, Ap4b1, Birc6, C10h17orf75, Dennd5a, Gga3, Marchf4, Marchf9, Mlana, Pheta2, Slc24a5, Tbc1d23

Genes annotated directly: is active in, IBA | located in, ISO (5):
Chst4, Chst2, Pheta1, Atp9b, Tjap1

Shown not to apply (5):
- Pacsin1 (protein kinase C and casein kinase substrate in neurons 1): located in, ISO
- Ecpas (Ecm29 proteasome adaptor and scaffold): located in, ISO
- Micall1 (MICAL-like 1): located in, ISO
- Pacsin2 (protein kinase C and casein kinase substrate in neurons 2): located in, ISO
- Pacsin3 (protein kinase C and casein kinase substrate in neurons 3): located in, ISO

Further genes annotated to more specific terms (47):
- Aftph (aftiphilin)
- Arfip1 (ARF interacting protein 1)
- Arfip2 (ARF interacting protein 2)
- Asap1 (ArfGAP with SH3 domain, ankyrin repeat and PH domain 1)
- Atp2c2 (ATPase secretory pathway Ca2+ transporting 2)
- Baiap3 (BAI1-associated protein 3)
- Bok (BCL2 family apoptosis regulator BOK)
- Bpnt2 (3'(2'), 5'-bisphosphate nucleotidase 2)
- Cabp7 (calcium binding protein 7)
- Caln1 (calneuron 1)
- Cd2ap (CD2-associated protein)
- Cerk (ceramide kinase)
- Clba1 (clathrin binding box of aftiphilin containing 1)
- Cptp (ceramide-1-phosphate transfer protein)
- Cracr2a (calcium release activated channel regulator 2A)
- Fcmr (Fc mu receptor)
- Gnas (GNAS complex locus)
- Hid1 (HID1 domain containing)
- Kif13a (kinesin family member 13A)
- Lgr5 (leucine rich repeat containing G protein coupled receptor 5)
- Llgl1 (LLGL scribble cell polarity complex component 1)
- Marchf1 (membrane associated ring-CH-type finger 1)
- Mmp24 (matrix metallopeptidase 24)
- Myo1b (myosin Ib)
- Ndst1 (N-deacetylase and N-sulfotransferase 1)
- Nlrp3 (NLR family, pyrin domain containing 3)
- Nme4 (NME/NM23 nucleoside diphosphate kinase 4)
- Nsg1 (neuronal vesicle trafficking associated 1)
- Nsg2 (neuronal vesicle trafficking associated 2)
- Pi4kb (phosphatidylinositol 4-kinase beta)
- Pick1 (protein interacting with PRKCA 1)
- Pld4 (phospholipase D family, member 4)
- Rab11fip3 (RAB11 family interacting protein 3)
- Scamp2 (secretory carrier membrane protein 2)
- Scamp4 (secretory carrier membrane protein 4)
- Scamp5 (secretory carrier membrane protein 5)
- Slc30a5 (solute carrier family 30 member 5)
- Slc30a6 (solute carrier family 30 member 6)
- Slc66a2 (solute carrier family 66 member 2)
- Slc9a8 (solute carrier family 9 member A8)
- St3gal1 (ST3 beta-galactoside alpha-2,3-sialyltransferase 1)
- Sting1 (stimulator of interferon response cGAMP interactor 1)
- Stx11 (syntaxin 11)
- Tepsin (TEPSIN, adaptor related protein complex 4 accessory protein)
- Tmem165 (transmembrane protein 165)
- Tmem79 (transmembrane protein 79)
- Vps13b (vacuolar protein sorting 13 homolog B)
